Organism: Homo sapiens
Source: Probes & Drugs

Targets (6):
- ADRA2A (adrenoceptor alpha 2A): biochemical pActivity 5.7
- ADRA2B (adrenoceptor alpha 2B): biochemical pActivity 5.7
- ADRA2C (adrenoceptor alpha 2C): biochemical pActivity 5.7
- MAOA (monoamine oxidase A): biochemical pActivity 8.6
- MAOB (monoamine oxidase B): biochemical pActivity 8.6
- NISCH (nischarin): biochemical pActivity 8.6; cellular pActivity 5.43

Compound: PHENYZOLINE
